microRNA: gga-miR-6543-3p
Species: Gallus gallus
Database: miRDB v6.0
Method: targets predicted by MirTarget, scored from 50 to 100; a score above 80 is most likely real

Predicted targets, score 80 to 90 (37):
ACTR5, APELA, ATOSA, CNBP, COPS7B, CTBP1, CUL2, DOT1L, ERBB4, F12, FAM20C, HEMK1, JARID2, KCTD7, KIF1B, MGAT3, MSC, NXPH3, PLN, PLXNA4, PPM1L, PPRC1, PRAG1, PRIMPOL, PTPN1,
PXDC1, RAB11AL, RNF152, RPS6KA2, SFXN1, SRPX2, SRSF1, SYNJ2BP, TMEM130, TPT1, TSPAN4, XKR6

Predicted targets, score 90 to 100 (14):
ASH1L, BANP, KIAA1549, LOC771560, MBIP, NOL10, PNN, PPP1R19L, PTMA, RBM15, TFAP2A, TRAF3, TRIB2, ZDHHC15

Transcript models since retired from RefSeq, score 80 or more (35):
- XM_004945923
- XM_421038
- XM_015292961
- XM_015291902
- XM_015288859
- XM_015286702
- XM_015292566
- XM_015285194
- XM_015292960
- XM_015278493
- XM_015285185
- XM_015285179
- XM_015279761
- XM_015276440
- XM_015292959
- XM_015296332
- XM_416661
- XM_015292564
- XM_015292562
- XM_015291900
- XM_015292957
- XM_004945922
- NM_204907
- XM_015292565
- XM_015285054
- XM_015276442
- XM_415178
- XM_415449
- XM_015291898
- XM_015291899
- XM_015286699
- XM_015292563
- XM_015292561
- XM_015291901
- XM_015286703
